Organism: Danio rerio
Source: FishEnrichr library GO Biological Process 2018
Set type: genes annotated to a Gene Ontology biological process

Genes (51):
uhrf1, nedd8l, psmf1, tollip, psmd11a, ube2l3a, ube2d1a, ube2r2, rnf213b, rnf8, uba7, rnf213a, klhl3, cdc34a, ubb, dtl, rnf146, psmd3, ube2d3, pcyox1, rnf111, rnf168, ube2d1b, pcyox1l, nploc4,
uba52, ube2h, wdr81, ube2d2, ube2g2, psmd11b, ube2g1b, cdc34b, uba1, hace1, ube2l3b, adrm1, ube2s, cops3, si:ch211-202a12, ube2g1a, LOC100535316, rps27a, chfr, ube2d4, trip12, psmd13, znrf3, ubc, bag6l,
ppp1r11

Set: modification-dependent protein catabolic process (GO:0019941)
